Phenotype: abnormal anterior neural tube morphology
Species: Xenopus laevis
Database: Xenbase phenotype annotations
Description: Any unspecified morphological anomaly of the anterior neural tube, such as, for example, abnormal shape or colour.
Identifier: XPO:0101802
Synonyms: abnormal morphology of anterior neural tube

Genes whose perturbation gives this phenotype (1):
- asxl3.L (ASXL transcriptional regulator 3 L homeolog): morpholino injection PMID:32132929
